GO term: membrane raft
Species: Macaca mulatta
Database: Gene Ontology annotations
Description: Any of the small (10-200 nm), heterogeneous, highly dynamic, sterol- and sphingolipid-enriched membrane domains that compartmentalize cellular processes. Small rafts can sometimes be stabilized to form larger platforms through protein-protein and protein-lipid interactions.
Identifier: GO:0045121
Synonyms: lipid raft
Parent terms: is a membrane microdomain
Child terms with annotated genes: plasma membrane raft (101)
Aspect: cellular component
Evidence codes: IBA biological aspect of ancestor; IEA electronic annotation; ISS sequence or structural similarity

Genes annotated directly (8):
- FAS (Fas cell surface death receptor): located in, IEA; ISS | is active in, IBA
- FYN (FYN proto-oncogene, Src family tyrosine kinase): colocalizes with, IEA | located in, IEA
- GPC1 (glypican 1): colocalizes with, IEA | located in, IEA
- MAL (mal, T cell differentiation protein): located in, IEA | is active in, IBA
- PAG1 (phosphoprotein membrane anchor with glycosphingolipid microdomains 1): located in, IEA | is active in, IBA
- PRNP (prion protein): located in, IEA | is active in, IBA | colocalizes with, ISS
- SULF1 (sulfatase 1): located in, ISS; IEA
- THY1 (Thy-1 cell surface antigen): located in, IEA | is active in, IBA

Genes annotated directly: located in, IEA (127):
- PECAM1 (platelet and endothelial cell adhesion molecule 1)
- TLR6 (toll like receptor 6)
- TGFBR2 (transforming growth factor beta receptor 2)
- SGCA (sarcoglycan alpha)
- KCNQ1 (potassium voltage-gated channel subfamily Q member 1)
- CLIP3 (CAP-Gly domain containing linker protein 3)
- DPP4 (dipeptidyl peptidase 4)
- LYN (LYN proto-oncogene, Src family tyrosine kinase)
- SYNJ2 (synaptojanin 2)
- SLC2A4 (solute carrier family 2 member 4)
- SLC9A1 (solute carrier family 9 member A1)
- GPRC5B (G protein-coupled receptor class C group 5 member B)
- IKBKB (inhibitor of nuclear factor kappa B kinase subunit beta)
- OLR1 (oxidized low density lipoprotein receptor 1)
- PARK7 (Parkinsonism associated deglycase)
- SHH (sonic hedgehog signaling molecule)
- CD22 (CD22 molecule)
- PTPRC (protein tyrosine phosphatase receptor type C)
- STAC2 (SH3 and cysteine rich domain 2)
- CTSD (cathepsin D)
- DLG1 (discs large MAGUK scaffold protein 1)
- EPHB1 (EPH receptor B1)
- SDCBP (syndecan binding protein)
- RHOQ (ras homolog family member Q)
- HPSE (heparanase)
- ADCY8 (adenylate cyclase 8)
- TRAF2 (TNF receptor associated factor 2)
- BST2 (bone marrow stromal cell antigen 2)
- JAK2 (Janus kinase 2)
- ANGPT1 (angiopoietin 1)
- RAP2B (RAP2B, member of RAS oncogene family)
- NPC1 (NPC intracellular cholesterol transporter 1)
- HOGA1 (4-hydroxy-2-oxoglutarate aldolase 1)
- LRP6 (LDL receptor related protein 6)
- TGFBR1 (transforming growth factor beta receptor 1)
- FYB2 (FYN binding protein 2)
- PDPN (podoplanin)
- VDAC1 (voltage dependent anion channel 1)
- EGFR (epidermal growth factor receptor)
- ADAM17 (ADAM metallopeptidase domain 17)
- SELE (selectin E)
- TEK (TEK receptor tyrosine kinase)
- NYX (nyctalopin)
- ATP2B4 (ATPase plasma membrane Ca2+ transporting 4)
- HCK (HCK proto-oncogene, Src family tyrosine kinase)
- SLC1A2 (solute carrier family 1 member 2)
- TNF (tumor necrosis factor)
- FURIN (furin, paired basic amino acid cleaving enzyme)
- STOML3 (stomatin like 3)
- MAG (myelin associated glycoprotein)
- PLCG2 (phospholipase C gamma 2)
- TLR1 (toll like receptor 1)
- CD79A (CD79a molecule)
- KCNE3 (potassium voltage-gated channel subfamily E regulatory subunit 3)
- PLPP3 (phospholipid phosphatase 3)
- P2RX1 (purinergic receptor P2X 1)
- EFNB1 (ephrin B1)
- PIKFYVE (phosphoinositide kinase, FYVE-type zinc finger containing)
- TPP1 (tripeptidyl peptidase 1)
- RIT2 (Ras like without CAAX 2)
- GPM6B (glycoprotein M6B)
- NOS1 (nitric oxide synthase 1)
- TRPC4 (transient receptor potential cation channel subfamily C member 4)
- CLN3 (CLN3 lysosomal/endosomal transmembrane protein, battenin)
- PSEN1 (presenilin 1)
- LRRK2 (leucine rich repeat kinase 2)
- KCNA5 (potassium voltage-gated channel subfamily A member 5)
- RTN4RL1 (reticulon 4 receptor like 1)
- DLL1 (delta like canonical Notch ligand 1)
- PI4K2A (phosphatidylinositol 4-kinase type 2 alpha)
- ABCB4 (ATP binding cassette subfamily B member 4)
- PGK1 (phosphoglycerate kinase 1)
- SLC2A1 (solute carrier family 2 member 1)
- SLC39A6 (solute carrier family 39 member 6)
- ITGB2 (integrin subunit beta 2)
- NPHS2 (NPHS2 stomatin family member, podocin)
- HK1 (hexokinase 1)
- MME (membrane metalloendopeptidase)
- AKAP5 (A-kinase anchoring protein 5)
- GHSR (growth hormone secretagogue receptor)
- MYADM (myeloid associated differentiation marker)
- RTN4RL2 (reticulon 4 receptor like 2)
- CARD11 (caspase recruitment domain family member 11)
- LAMTOR1 (late endosomal/lysosomal adaptor, MAPK and MTOR activator 1)
- RFTN1 (raftlin, lipid raft linker 1)
- ORAI1 (ORAI calcium release-activated calcium modulator 1)
- TRPM8 (transient receptor potential cation channel subfamily M member 8)
- PODXL (podocalyxin like)
- PPP2R1B (protein phosphatase 2 scaffold subunit Abeta)
- EMP2 (epithelial membrane protein 2)
- TNR (tenascin R)
- STOML2 (stomatin like 2)
- SLC6A3 (solute carrier family 6 member 3)
- CAVIN1 (caveolae associated protein 1)
- STOML1 (stomatin like 1)
- CAV2 (caveolin 2)
- PLPP1 (phospholipid phosphatase 1)
- DAG1 (dystroglycan 1)
- STAMBPL1 (STAM binding protein like 1)
- BACE1 (beta-secretase 1)
- STOM (stomatin)
- TNFRSF1B (TNF receptor superfamily member 1B)
- ARID3C (AT-rich interaction domain 3C)
- FAIM2 (Fas apoptotic inhibitory molecule 2)
- ABCA1 (ATP binding cassette subfamily A member 1)
- SMURF2 (SMAD specific E3 ubiquitin protein ligase 2)
- CAVIN2 (caveolae associated protein 2)
- KDR (kinase insert domain receptor)
- CD48 (CD48 molecule)
- ITGB1 (integrin subunit beta 1)
- BTK (Bruton tyrosine kinase)
- SERPINH1 (serpin family H member 1)
- RTN4R (reticulon 4 receptor)
- ARID3A (AT-rich interaction domain 3A)
- LCK (LCK proto-oncogene, Src family tyrosine kinase)
- SLC1A1 (solute carrier family 1 member 1)
- CAV3 (caveolin 3)
- EEIG1 (estrogen-induced osteoclastogenesis regulator 1)
- LAT2 (linker for activation of T cells family member 2)
- TNFRSF10A (TNF receptor superfamily member 10a)
- CAV1 (caveolin 1)
- CD36 (CD36 molecule)
- MYO1C (myosin IC)
- PPT1 (palmitoyl-protein thioesterase 1)
- BCL10 (BCL10 immune signaling adaptor)
- NTSR1 (neurotensin receptor 1)
- TNFRSF11A (TNF receptor superfamily member 11a)

Genes annotated directly: is active in, IBA | located in, IEA (6):
CD4, CD14, CLN6, TNFRSF1A, APP, MALL

Genes annotated directly: is active in, IBA (8):
- LOC114672614
- NFAM1 (NFAT activating protein with ITAM motif 1)
- CBLB (Cbl proto-oncogene B)
- MAL2 (mal, T cell differentiation protein 2)
- CBLC (Cbl proto-oncogene C)
- A0A5F8A6W3
- CBL (Cbl proto-oncogene)
- DLC1 (DLC1 Rho GTPase activating protein)

Genes annotated directly: located in, IEA; ISS (6):
HYAL2, CXADR, SLC6A4, TLR2, FLOT1, ADGRG1

Genes annotated directly: colocalizes with, IEA (5):
AHNAK ANXA2 CAPN2 ICAM1 ZAP70

Genes annotated directly: is active in, IEA (4):
IL6ST, CD244, CHP1, CD44

Genes annotated directly: located in, ISS (4):
ABCG2, CD209, MLC1, PLSCR1

Further genes annotated to more specific terms (74):
FLOT2, CDH2, LYPD4, PACSIN2, CAVIN3, PRKAR2A, IRS1, TRABD2B, KIF18A, CD177, SMO, KCNMA1, F2R, LIPE, CDH13, CDH1, TRABD2A, RECK, PTGIS, CDH15, BMPR2, MAPK1, CTNNA1, LOC716527, BMPR1A,
EZR, SKAP1, ASAH2, PLVAP, HDAC6, MS4A4A, ADRA1A, HSP90AA1, TREM2, PRKAR1A, LRP4, LRP8, TMEFF1, CALHM1, TEX101, MYO1A, HAS2, EHD2, CD8A, RANGRF, ENTPD1, MAPK3, ARFGAP3, ITGAM, HTR2A,
ADD2, CTNNB1, NOS3, FXYD1, SMPD2, ADRA1B, LCP2, NLK, GDPD5, TFPI, PRKACA, PTCH1, MAPK4, INSR, A0A5F7Z9Q7, SCN5A, POPDC1, ADTRP, CORO1C, MS4A1, TAOK3, SCARB1, SRC, SELPLG
